# Childhood Acute Myeloid Leukemia

Organism: Homo sapiens
Source: Enrichr library DisGeNET
Set type: genes associated with a disease
Resource: https://www.disgenet.org

Genes (101):
DNMT3A, PRAME, NSD1, MIR155, RUNX3, MECOM, BIRC5, BCR, CSF3R, MIR122, MDM2, ABCB1, IL27, TET2, IDH2, GATA4, BAALC, PRDM9, KLRK1, CCDC28A, FANCB, MPO, MIR29A, NPM1, PDCD6,
NUP98, CD38, SOCS2, GSTM1, IL2RG, CREBBP, CD34, PML, IL6, MIR375, TP53, GATM, GLIS2, SBDS, MEF2C, CEBPA, STAT3, RPRM, IDH1, PRDM16, RHEBL1, TLR2, VEGFC, ASXL2, NCAM1,
HPGDS, ZNF296, RUNX1, ABCB6, ATM, RUNX1T1, CBFA2T3, PTPN11, MIR196B, KAT6B, ERCC2, DHH, CD33, FAS, ITGAL, PSIP1, CCR7, TLR4, ABCG2, ABCC10, MIR183, MIR25, GATA1, BCL2, SEMA6A,
HDAC1, KDM5A, WT1, TBC1D9, GATA2, FLT3, IL17D, KMT2A, KRAS, MT3, NRAS, PTK2B, AFDN, KLRC4-KLRK1, PTP4A2, CCDC26, MLLT11, IKZF1, CD19, MYH11, KIT, EBF3, ABCA3, ATN1, CXCR4,
VEGFA
